Organism: Homo sapiens
Source: Gene Ontology annotations
Aspect: biological process
Evidence codes: IDA direct assay

Genes annotated directly (1):
- SPTLC3 (serine palmitoyltransferase long chain base subunit 3): acts upstream of or within, IDA PMID:19648650

Further genes annotated to more specific terms (15):
SPHK2 GBA1 AGK ASAH1 ASAH2B ASAH2 SPTSSA SPTLC2 ABCA2 SPHK1 ACER2 ACER1 SPTSSB SPTLC1 ACER3

GO term: sphingoid biosynthetic process
The chemical reactions and pathways resulting in the formation of sphingoids, any of a class of compounds comprising sphinganine and its homologues and stereoisomers, and derivatives of these compounds.
Identifier: GO:0046520
Synonyms: sphingoid anabolism; sphingoid biosynthesis; sphingoid formation; sphingoid synthesis
Parent terms: is a sphingolipid biosynthetic process; is a sphingoid metabolic process
Child terms with annotated genes: sphingosine biosynthetic process (16); phytosphingosine biosynthetic process (1)
